Organism: Rattus norvegicus
Source: miEAA, miRWalk Pathways mature

microRNAs (1):
rno-miR-338-3p

microRNA set: rno00591 Linoleic acid metabolism
